Phenotype: increased leukotriene level
Species: Mus musculus
Database: Mouse Genome Informatics, Mammalian Phenotype annotations of single-gene genotypes
Description: increased concentration of a family of mediators derived from arachidonic acid which normally stimulate smooth muscle contraction, increase vascular permeability, and may be chemoattractants for inflammatory cells
Identifier: MP:0009816
Synonyms: increased leucotriene level
Parent terms: is a abnormal leukotriene level; is a increased lipid level

Genes whose perturbation gives this phenotype (1):
- Il10 (interleukin 10): Il10<tm1Cgn>/Il10<tm1Cgn> PMID:10811896
